spectrin
Macaca mulatta, Gene Ontology annotations

Membrane associated dimeric protein (240 and 220 kDa) of erythrocytes. Forms a complex with ankyrin, actin and probably other components of the membrane cytoskeleton, so that there is a mesh of proteins underlying the plasma membrane, potentially restricting the lateral mobility of integral proteins.

Identifier: GO:0008091
Parent terms: is a protein-containing complex; part of cortical actin cytoskeleton
Aspect: cellular component
Evidence codes: IEA electronic annotation

Genes annotated directly: part of, IEA (6):
PRKCB SPTA1 SPTB SPTBN1 SPTBN2 SPTBN4
